secondary active transmembrane transporter activity
Canis lupus familiaris, Gene Ontology annotations

Enables the transfer of a solute from one side of a membrane to the other, up its concentration gradient. The transporter binds the solute and undergoes a series of conformational changes. Transport works equally well in either direction and is driven by a chemiosmotic source of energy, not direct ATP coupling. Secondary active transporters include symporters and antiporters.

Identifier: GO:0015291
Synonyms: coupled carrier; electrochemical potential-driven transporter activity; porter activity; porters; secondary carrier-type facilitators
Parent terms: is a active transmembrane transporter activity
Child terms with annotated genes: phosphate transmembrane transporter activity (18); tricarboxylate secondary active transmembrane transporter activity (1); proton-dependent oligopeptide secondary active transmembrane transporter activity (1); secondary active sulfate transmembrane transporter activity (9); uniporter activity (4); symporter activity (103); antiporter activity (97); thyroid hormone transmembrane transporter activity (7); secondary active monocarboxylate transmembrane transporter activity (15)
Aspect: molecular function
Evidence codes: IBA biological aspect of ancestor; IEA electronic annotation

Genes annotated directly: enables, IBA (8):
SLCO3A1, SLCO5A1, SLC22A6, SLCO4C1, SLCO1C1, SLCO1B2, SLCO1A2, SLCO6A1

Genes annotated directly: enables, IEA (9):
- SLC25A10 (solute carrier family 25 member 10)
- SLC4A5 (solute carrier family 4 member 5)
- SLC4A7 (solute carrier family 4 member 7)
- SLC17A8 (solute carrier family 17 member 8)
- SLC4A8 (solute carrier family 4 member 8)
- SLC22A11 (solute carrier family 22 member 11)
- SLC17A7 (solute carrier family 17 member 7)
- SLC17A6 (solute carrier family 17 member 6)
- SLC4A10 (solute carrier family 4 member 10)

Further genes annotated to more specific terms (200):
LOC100686848, SLC10A3, SLC16A2, SLC29A1, SLC25A18, SLC9A1, SLC15A2, SLC1A1, SLC15A1, SLC5A1, SLC17A1, A0A8I3NF18, SLC13A4, SLC5A8, SLC6A5, SLC6A9, SLC5A10, SLC25A6, SLC6A11, SLC41A1, SLC5A4, SLC37A1, SLC30A10, SLC25A12, SLC25A11,
SLC39A12, SLC46A1, SLC6A15, CLCN4, SLC26A4, SLC25A4, SLC24A5, SLC2A13, SLC35B1, SLC10A4, SLC7A5, SLC19A1, SLC25A5, A0A8I3MSY7, SLC6A14, SLC28A3, SLC4A9, SLC4A1, SLC6A1, SLC25A41, SLC26A11, SLC4A3, SLC7A6, XPR1, SLC6A12,
SLC26A3, SLC6A13, MFSD2B, SLC9A9, SLC35D2, SLC4A11, SLC25A3, SLC1A3, SLC1A4, SLC18B1, A0A8I3Q5C3, SLC39A4, SLC10A6, SLC13A1, SLC12A1, SLC12A6, SLC18A1, SLC24A3, SLC5A9, SLC17A4, SLC35A1, SLC23A1, SLC5A6, SLC9B2, SLC9A5,
ANKH, SLC26A9, SLC26A1, SLC35C1, MCU, SLC36A1, SLC18A3, SLC35H1, SLC6A2, SLC39A14, SLC25A31, A0A8I3MH62, SLC9A6, SLC45A3, SLC5A2, SLC16A3, SLC12A7, SLC2A4, SLCO4A1, SLC5A12, SLC6A6, SLC37A2, SLC30A8, SLC38A2, SLC38A3,
SLC9C1, SLC9B1, SLC26A2, SLC16A10, SLC39A6, SLC9A2, SLC9A3, A0A8I3MH80, ALDH3A2, LOC610803, SLC39A10, SLC35E2, SLC4A4, SLC9A4, SLC12A3, SLC25A23, MFSD12, SLC20A2, SLC12A4, SLC39A5, SLC11A1, SLC7A9, CELSR3, SLC13A2, SLC32A1,
SLC36A2, SLC35E1, SLC1A2, MFSD2A, SLC13A3, SLC38A4, SLC4A2, LOC607647, SLC11A2, SLC8A3, SLC10A1, SLC1A5, SLC1A7, SLC47A2, SLC6A3, LOC119866851, SLC25A26, SLC24A1, SLC12A2, SLC12A5, SLC7A8, SLC20A1, CLCN7, SLC45A2, LOC490131,
SLC37A4, SLC34A2, SLC35D1, SLC5A5, SLC24A2, SLC8A2, SLC26A5, SLC8A1, SLC9C2, SLC10A7, SLC13A5, SLC6A4, SLC45A4, SLC6A8, CLCN3, LETM1, SLC26A8, SLC5A3, SLC24A4, SLC6A7, SLC47A1, SLC35D3, SLC17A9, SLC1A6, SLC18A2,
SLC8B1, SLC9A8, SLC25A1, SLC30A1, SLC6A20, SLC39A8, SLC25A15, SLC6A18, SLC45A1, SLC26A7, SLC5A11, SLC9D1, SLC16A7, UCP2, SLC34A3, SLC25A42, GHITM, SLC25A14, SLC34A1, SLC12A9, SLC9A7, SLC10A2, SLC38A7, SLC5A7, SLC12A8
